heteromeric SMAD protein complex
Homo sapiens, miEAA, miRPathDB GO Cellular component mature

microRNAs (5):
- hsa-miR-145-5p
- hsa-miR-15b-5p
- hsa-miR-18a-5p
- hsa-miR-200a-3p
- hsa-miR-323a-3p
